histone H4K12ac reader activity
Rattus norvegicus, Gene Ontology annotations

A histone reader that recognizes a histone H4 acetylated at lysine 12.

Identifier: GO:0140011
Parent terms: is a histone H4 reader activity
Aspect: molecular function
Evidence codes: IEA electronic annotation; ISO sequence orthology

Genes annotated directly (2):
- Brd2 (bromodomain containing 2): enables, IEA; ISO
- Brd4 (bromodomain containing 4): enables, ISO
